# sensory perception of umami taste

Organism: Canis lupus familiaris
Source: Gene Ontology annotations
Aspect: biological process
Evidence codes: IBA biological aspect of ancestor; IEA electronic annotation

The series of events required to receive an umami taste stimulus, convert it to a molecular signal, and recognize and characterize the signal. Umami taste is the savory taste of meats and other foods that are rich in glutamates. This is a neurological process.

Genes annotated directly (4):
- CALHM1 (calcium homeostasis modulator 1): involved in, IEA
- RGS21 (regulator of G protein signaling 21): involved in, IEA
- TAS1R1 (taste 1 receptor member 1): involved in, IEA
- TAS1R3 (taste 1 receptor member 3): involved in, IBA; IEA

Identifier: GO:0050917
Synonyms: umami taste perception
Parent terms: is a sensory perception of taste
